Structure: adult dopaminergic neuron of gnathal ganglion
Species: Drosophila melanogaster
Database: Alliance of Genome Resources curated wild-type expression
Description: Adult dopaminergic neuron with its cell body in the gnathal ganglion (Marella et al., 2012). The ventral gnathal ganglion has four dopaminergic neurons; a bilateral pair with each neuron arborizing in one half of the subesophageal zone, a relatively anterior unpaired neuron and a relatively posterior unpaired neuron (Marella et al., 2012).
Identifier: FBbt:00048266
Synonyms: adult dopaminergic GNG neuron; adult dopaminergic SB neuron; adult dopaminergic SOG neuron
Parent terms: is a gnathal ganglion neuron; is a adult dopaminergic neuron; is a adult CNS neuron; part of adult brain
Child terms with annotated genes: adult dopaminergic VUM neuron of the gnathal ganglion (1)

Genes expressed here (2):
- DAT (Dopamine transporter): (adult stage, in situ reporter) PMID:29642019
- ple (pale): (adult stage, in situ reporter) PMID:29642019
